Gene-disease associations from all sources, text mining included, DisGeNET
Organism: Homo sapiens

THROMBOCYTHEMIA 2: MPL
THROMBOCYTHEMIA 2, SOMATIC: MPL
THROMBOCYTHEMIA 3: JAK2
THROMBOCYTOPENIA 5: ETV6
THROMBOCYTOPENIA 6: SRC
THROMBOCYTOPENIA, ANEMIA, AND MYELOFIBROSIS: MPIG6B
THROMBOCYTOPENIA, X-LINKED, WITH DYSERYTHROPOIETIC ANEMIA: GATA1
THROMBOCYTOPENIA, X-LINKED, WITH OR WITHOUT DYSERYTHROPOIETIC ANEMIA: GATA1
THROMBOCYTOPENIA, X-LINKED, WITHOUT DYSERYTHROPOIETIC ANEMIA: GATA1
THROMBOPHILIA DUE TO ACTIVATED PROTEIN C RESISTANCE (disorder): F5, PROC
THROMBOPHILIA DUE TO PROTEIN C DEFICIENCY, AUTOSOMAL RECESSIVE: PROC
THROMBOPHILIA DUE TO PROTEIN S DEFICIENCY, AUTOSOMAL DOMINANT: PROS1
THROMBOPHILIA DUE TO PROTEIN S DEFICIENCY, AUTOSOMAL RECESSIVE: PROS1
THROMBOPHILIA DUE TO THROMBIN DEFECT: F2, F13A1, HABP2, MTHFR
THYROID CANCER, NONMEDULLARY, 1: NKX2-1
THYROID CANCER, NONMEDULLARY, 4: FOXE1
THYROID CANCER, NONMEDULLARY, 5: HABP2
THYROID CARCINOMA WITH THYROTOXICOSIS, SOMATIC: TSHR
THYROID HORMONE RESISTANCE, GENERALIZED, AUTOSOMAL DOMINANT: THRB, TXNRD2, F2R, TERC
THYROID HORMONE RESISTANCE, SELECTIVE PITUITARY: THRB, TXNRD2
THYROTOXIC PERIODIC PARALYSIS, SUSCEPTIBILITY TO, 1: CACNA1S
THYROTOXIC PERIODIC PARALYSIS, SUSCEPTIBILITY TO, 2: KCNJ18, SCN4A
THYROTROPIN-RELEASING HORMONE DEFICIENCY: TRH
THYROXINE-BINDING GLOBULIN, CHICAGO: SERPINA7
THYROXINE-BINDING GLOBULIN, SLOW: SERPINA7
THYROXINE-BINDING GLOBULIN, VARIANT A PHENOTYPE: SERPINA7
THYROXINE-BINDING GLOBULIN, VARIANT P PHENOTYPE: SERPINA7
TN POLYAGGLUTINATION SYNDROME, SOMATIC: C1GALT1C1
TNF RECEPTOR BINDING, ALTERED: TNF
TOENAIL DYSTROPHY, ISOLATED: COL7A1
TOOTH AGENESIS, SELECTIVE, 2 (disorder): MSX1
TOOTH AGENESIS, SELECTIVE, 4 (disorder): WNT10A
TOOTH AGENESIS, SELECTIVE, 7: LRP6, BCL2L14
TOOTH AGENESIS, SELECTIVE, 8: WNT10B
TORCH syndrome: COL4A1, H2AX
TORG-WINCHESTER SYNDROME: MMP2, LPCAT2
TOWNES-BROCKS SYNDROME 1: SALL1
TOWNES-BROCKS SYNDROME 2: DACT1
TOXIGENIC E COLI: STX1A, STX2
TRANSCRIPTION OF PLASMINOGEN ACTIVATOR INHIBITOR, MODULATOR OF: SERPINE1
